Gene set: PMC10315853-JCMM-27-1806-s003.xls-TM Vs CTR UP-Gene Id
Species: Homo sapiens
Database: Enrichr library Rummagene signatures
Study: PMC10315853
Set type: gene sets mined from supplementary tables of open-access papers
Resource: https://rummagene.com/

Labelled up (1100):
PERM1, CSRNP1, NMNAT2, SLC44A3, MSX1, SPAG4, QRICH2, FOXL1, LIN7B, LIMCH1, IFI35, TXNIP, CRYAB, SLC4A11, F8A3, CNTNAP2, HSPA13, SYT1, SLC31A1, EPHX1, HRCT1, AKNA, GPR179, LGALS4, PLEKHN1,
AKR1C2, TMEM198, COL15A1, KIF6, REX1BD, PEAR1, B3GALT5, TSLIG1, PSCA, GFPT2, TMEM102, ZNF333, SPRR2A, DERL3, RSAD2, SEL1L3, ULK4, INHBE, SLFN5, FOXF1, NDUFAF2, NUTM2F, CDH13, PRKCH, OSGIN1,
CTAGE4, GLRX, TPRG1L, SLC16A6, PLPP5, RASL11A, SERPINE1, CELF6, LAMA1, LARP6, TBX19, GABARAPL3, NRG1, CCN1, TNFRSF10B, SSR4, APOL3, IGDCC4, PLXNA2, RNF224, PDGFC, PPIL6, MIA2, CDC42EP2, EPSTI1,
MYPN, DMTN, CDNF, SPRR2E, CNIH1, TSPYL2, ETFBKMT, SLC48A1, ZNF474, TTLL4, GPC1, BMP2, ICOSLG, IGFBP2, APOL6, ALDH1A2, PLAC8, PLK3, MTUS2, TKTL1, ELF3, ITGAM, SSR3, SERPINB8, SDC4,
KLHL30, SLC7A1, RGS16, DAW1, HKDC1, IL15RA, KLF4, SLC2A6, CMPK2, YIF1A, MAFK, PEMT, SYNGR3, IRF1, MCEE, ZNHIT2, KLHDC7B, TMEM268, CCDC33, GPR176, CSMD2, LYG1, PNMA5, PRDM12, ASS1,
MEI1, CTU1, RPS6KA2, CXCL1, MICA, SERP1, GCA, PNPLA2, MAMDC4, TMC2, STIMATE, CXCL2, MRPL52, BOLA2, SMDT1, SEZ6L2, SLC38A1, TNFRSF10C, ISG20, ADRB2, DDIT4, SSX5, VLDLR, MLANA, SLC35F6,
MICAL2, MLKL, PSPH, PLCXD2, ALOXE3, GHITM, TLR7, SLC50A1, SLC38A5, CSTA, MSTO1, XAF1, ARHGAP29, WBP2, NPW, FAM47E, TMEM63C, RGS20, MGST1, CNGA4, TEX22, NEURL3, TEX14, ZG16B, FTL,
PYROXD1, KCNN3, CFAP300, ALG2, KCNK3, AFF3, TMEM255B, CNTD1, CCL5, PTHLH, KRT86, ZBTB7B, EIF4EBP1, HYOU1, CLBA1, SCG5, AARS1, LRRC24, PLSCR1, SLC22A23, SLC35B1, TNFAIP3, SCAMP3, PKD2L2, PAQR5,
MOGS, F3, DRC8, GGTLC1, PCGF1, GNG4, CATSPER1, PVR, ZNF593OS, MSMO1, NFKBIA, CH25H, PDGFB, NUTM2A, TMC1, GALNT12, SRPRB, SSX4, PTRH1, BCL11A, C1GALT1, YIF1B, NTNG2, WFDC3, DERL2,
SLC1A5, CLTRN, BLVRB, MOCOS, NGF, CDKN1A, SCO2, MYO1G, GFI1B, TNFAIP2, SELENOS, TMEM40, ZNF524, CPNE7, ARHGAP9, MICB, KLC2, CYSRT1, DNAH5, ERLEC1, MCF2L, UBL4B, HSPA9, CLCF1, MADCAM1,
MAP1LC3B2, SLC37A2, LARP1B, ALDH1L2, ADM2, NQO2, DDIT3, BBOF1, ATF3, PDIA2, TEKTIP1, GATA6, SLC16A3, HERPUD1, STAC3, ANKFN1, SSR1, KRT80, AKR1C1, VEPH1, GOT1, STX5, CTSD, GRB10, ERO1B,
WARS1, AMIGO3, DNAAF3, IGFBP3, POU2F2, TRMT61A, DHCR7, AOX1, SEC11C, BEST1, RGS2, CKMT2, SYT12, MOV10L1, RNF181, CCDC81, CYP1B1, TIMM44, MSLN, EDF1, STEAP1, S100A2, CTH, LCN2, WDR25,
DUS4L, PAPPA, DNAJC12, JAG1, ULBP1, BCAT1, EXOC3L1, RHD, GARIN5A, RGS8, JDP2, TAP2, SERPINE2, MKNK2, ROBO4, NR2E3, AKR1B1, CYP4F12, TICAM1, HECW1, GCKR, DUSP8, MST1L, FBLN2, SMIM29,
DGKG, HSPA5, PMFBP1, IDUA, APOL1, GATA3, TSLP, ST6GALNAC4, ANGPTL4, MFSD2B, VEGFA, CCL20, DNAJC25, IL7, MINAR1, B4GALT7, FBLIM1, GADD45A, ATP6V1C2, HSP90B1, TPT1, TXNRD1, RNF187, RHBDD1, EEF1A2,
ZIC2, SPTBN5, WNT10B, TMEM265, ARC, SYNE1, VAT1, UCN, SERPIND1, FAM47E-STBD1, PPP1R11, ZGLP1, B9D1, OAS1, SLC7A5, RAB40AL, ASPHD1, IGFBP6, ATG101, RWDD2A, BBLN, ICA1, CHAC1, ERN1, SLC37A1,
TRIM16L, NUPR1, IRF7, RAB40A, SSUH2, F8A1, NIBAN1, PRPH, UFM1, AMDHD1, KRT7, PTGFR, NECAB2, ZPR1, GPT2, PSD, TNXA, IL7R, ZIC1, SSX2B, HSP90B2P, SQSTM1, PTPRN, TRIB3, ITPKC,
SGCG, FAM167A, SYNGR2, TPRG1, SPRR2G, SLC2A10, NFKB2, PFDN2, PGRMC2, TNF, ZNF385A, ABCC3, SDSL, STUM, KIFC2, SLC22A1, SIRT5, DNAJC10, MUSTN1, TNFRSF10A, CLIC5, GABRG1, IL18R1, AIMP2, TPK1,
FANK1, EIF2S2, SLC52A1, CASZ1, NEBL, TLCD2, TGIF1, BATF2, SRXN1, SPDYA, MBNL2, SPATC1, RANBP2, ALPK2, AOC2, KIAA0408, ISG15, ZFHX2, PUS1, UCHL1, SMPD3, NADK2, HINT2, UNC13A, FLRT1,
ISCU, IL1B, PTPRR, SGTB, SLC34A3, KLF15, STX1A, CD70, PREB, DGKI, STK32C, SEPHS2, LIF, PCBP3, UNC13D, SSX3, AKR1B10, COL6A2, TNFRSF11B, CBS, ICAM1, STIM1, IL20RB, ANKRD24, TXNDC11,
UPP1, KCNG1, RBKS, TRAM1, AKR1C4, SEL1L, SLC33A1, RGS3, YARS1, TGM2, LINGO2, SLC22A4, SH3BGR, FMOD, BEX1, DRC1, PDE2A, KITLG, MARS1, IFI27, LDAF1, AMPD3, CYP4F11, JTB, APOBEC3D,
FLRT2, KCNJ2, PPP1R15A, ABHD16B, SLC35F2, MMACHC, ULBP3, FAM219A, SESN2, COXFA4L2, RAB27B, PTPRH, SERPINA1, WFS1, GDF15, NGEF, CATSPERG, LY96, NUTM2G, TMEM156, PLIN1, NINJ1, SEC61G, KCNK15, SHMT2,
ARHGAP30, CCDC159, NKD2, ARMC9, TMEM208, FOXC1, MISP3, PRKAB2, BHLHE41, KRT17, GGTLC3, CD55, SSX9P, ITGA11, HDAC9, SHB, XKR9, HHIPL1, RHCE, SALL4, SLC14A1, KCNE4, P2RX6, ABLIM2, CENPS,
PLEKHF1, RIGI, NUTM2E, VEGFD, LONP1, CCDC30, FADS3, DNAJC25-GNG10, ECE2, TRIM36, ABLIM3, CTAGE6, APOL4, MORN4, KICS2, GFPT1, CREM, CFAP36, INO80B, IFIH1, NAPSA, UNC5B, JUND, AGR2, PIERCE2,
B4GALT1, TGFB2, DOCK11, CPLANE2, CATIP, PGM3, SELENOM, SARS1, SLC38A6, HMGCS1, TRADD, RCAN1, APOBEC3G, SPRR2D, CTAGE1, ALDH3B1, COPZ2, IKBKG, ATP6V1E2, HSF4, CEBPG, PSAT1, UBE2L6, RELB, TNXB,
TRIM34, STK32A, PLAC8L1, SLC52A2, ASNS, ICAM4, OSTC, MMP1, TMEM266, SSX2, XPOT, ANKRD22, SH2B2, TRIM25, CACNA1H, HSD17B7, MANF, FBXO16, PCK2, PANX2, IRAK2, OPTN, METRNL, SWI5, LIPC,
MXD1, HVCN1, DNER, LRRC59, EEF1E1, CTXN1, CLU, NAMPT, KRTCAP2, GBE1, BIRC3, PLA2G4C, UST, STAC, SQLE, SPRR2B, ADGRE2, MRNIP, ARSG, TRIM16, SH3BGRL3, FICD, CDH15, TNFRSF9, CLDN1,
STK40, PMAIP1, ALKBH7, MATN4, OGT, DMGDH, NUCB2, SSX1, ABHD4, FITM1, GLIS2, DNAJC1, GTPBP2, CYP4F2, TNFRSF10D, TM6SF1, BEX2, ZCWPW2, CRYBA2, SDF2L1, HLCS, SLC15A3, GJD3, CYP27B1, ATP1B1,
CCPG1, TMEM43, ARRDC4, ADAP1, STX11, MTHFD2, DRAM1, SCNN1A, TTLL13, APOBEC3F, AZIN2, DAD1, CHCHD4, ANO10, SACK1G, NUTM2D, PLPP4, SLC15A2, MYH15, TPT1P8, CNOT10, TCP11L2, STX8, RND1, CXCL3,
JAM2, MFNG, DDX49, XKR4, PRKG1, AJUBA, HES7, BOLA3, DLX2, PPP2R5B, AKR1A1, PAPPA2, YDJC, FKBP11, DRC9, P4HA2, OAS2, NME3, GGT2P, SYN3, MACROH2A2, HOXD12, GPR108, GMPPA, SCN9A,
SPATA24, IFI27L1, GSDME, TOM1, DHRS2, RNF185, PHOSPHO1, PARM1, ZP1, MED10, STYXL1, MYOZ3, PSMB10, CFAP157, KLF5, COX7A2L, ZNF136, VIPR1, GIPC2, CFAP161, TMEM158, OTUD1, RBCK1, MAP3K7CL, STRA6,
IFI44, NFE2L1, CYP51A1, COMT, CATSPERH, BHLHA15, APOL2, WIPI1, PAWR, BICDL1, LPAR5, GABRR2, BBC3, VIL1, ESRRA, GGT3P, SNAPC1, SH2D5, NUDT2, CARS1, FAM20A, HAX1, CFAP107, MID1IP1, GLRX2,
CRELD2, HMGA2, LONRF3, DGKD, SLC6A9, CLGN, CHPF, CABLES1, SLC22A15, PRDX5, PABPC1L, DYSF, CYP1A1, HEBP2, SLC47A2, BET1, TNFRSF12A, TARS1, LIME1, IGFBP1, CDK2AP2, FAM174A, CFAP263, ABCA3, CMKLR2,
DEDD2, LRRC49, ERICH2, ESAM, TNN, ANGPT4, KCNQ5, SEMA3D, GGT1, KRT33A, MTLN, OSCAR, VEGFC, HOXB9, MAFF, TCEA1, NANS, ARFGEF3, AHNAK2, AKNAD1, FHL2, CNKSR1, BOLA2B, NUTM2B, LSMEM1,
HEMK1, SSX6P, ADTRP, MVD, FUT2BP, MPV17L2, TMCC3, CTAGE9, QPCT, C2CD4A, SH3RF3, CYP19A1, LTB4R, FTSJ1, SSX4B, RAB39B, CCDC17, FSTL3, LCA5L, COMMD3, RPP21, H2BC26, NTN4, IL31RA, CENPS-CORT,
KCNJ14, HID1, IFT43, DLEC1, MUC17, IFI44L, SGPP2, SIX1, PTPRB, BTC, ATF4, EREG, SLC43A1, KRT81, SLC12A8, FOXC2, LURAP1L, SPRR2F, TMED9, RAB40B, CITED1, EBI3, EN2, OS9, BRI3,
EML5, NNMT, MST1, CEBPD, ZFPL1, TSPAN1, SLC3A2, FBXO10, CST7, BMAL1, PXDC1, DNPEP, RNF144B, CTAGE8, MROH8, LDLR, FILIP1, CCL2, YRDC, PARD6A, TXN, CDC34, PTGS2, QPCTL, LMAN1,
DNAJB9, CYSTM1, TRIM50, STEAP1B, IARS1, TTC39B, RXFP4, TM4SF19, LIPT1, IDH1, FNDC4, LTF, PHPT1, PLPP1, F8A2, GFRA3, CYP2R1, ULBP2, STC2, AIFM2, SPATA17, MLPH, EIF1, GCH1, IL11,
FUT1, TUBE1, WFIKKN1, RAB5IF, MST1R, FLYWCH1, ALS2CL, PARP12, DHX58, FOXH1, LBH, ARID5A, MFAP2, RAB43, CCDC62, SLC16A12, CATSPERQ, SMPDL3B, TBL1Y, SSX7, S100A11, SYVN1, CCDC71L, PDP1, KCTD13,
CTAGE15, PRKAG2, POLD4, SAMD5, WNT9A, PLEKHA6, ADRA1B, NFIL3, AKR1C3, FUT2, SYBU, ADGRE5, F2RL3, BEX4, BTG1, INSIG1, CDK5R2, EFCAB6, SLC47A1, ZFAND2A, ITPKA, CAMTA2, RAB20, SLC41A2, GGTLC2,
MIF4GD, PHGDH, FKBP2, PLTP, BMERB1, DNAI4, HPCAL1, NALCN, SSX8P, OTOGL, PLA2G4B, APOBEC3H, TMEM267, SPATA4, SYTL1, PPP1R16A, CLN8, PYCR1, FTH1, PPP1R14B, RRAD, STT3A, WNT16, CCDC191, DDX60,
SLC5A11, IL24, ARMH1, SEC61B, TOX2, JMJD7-PLA2G4B, TRIML2, IL21R, TENM4, HIF1A, TESK1, IL2RB, HM13, SEC23B, SUN3, RFNG, PGD, TAP1, GARS1, EDEM1, INHA, XBP1, ATP6V0B, TBL2, ADORA2A,
SEC61A1, MAP1LC3B, TDO2, PWWP2B, GABARAPL1, HSPB7, TYMP, RTN4R, FAM227A, ENO4, LYRM1, DPAGT1, ANKRD29, SLC35E4, CPA4, DNAAF8, RGS7, SDK2, SPRYD3, CEBPB, SV2B, MYOF, CFAP45, IL34, ITGAD,
TMEM47, SLC18A2, OAZ3, XRRA1, CLDN4, CETN2, ZC3H12A, NMI, ISL2, PPDPF, PTX3, KGD4, IFRD1, TMEM232, GCLM, SYT8, GLIPR1L2, APOBEC3B, LAMB3, TNFSF9, LSM10, CECR2, IL1A, SLC7A11, ZMYND10,
LRRC73, ARHGEF2, SRPRA, TBL1X, NEXN, EID3, GADD45B, IL6, TEKT2, JPH3, HCLS1, MPC1, AKR1B15, TMEM134, TMEM205, OASL, PET117, IFI27L2, M1AP, EIF1B, SYSRN, WNT5B, IER3, METTL1, WDR97
